Gene set: PMC4281293 F2
Species: Homo sapiens
Database: Enrichr library PFOCR Pathways 2023
Study: PMC4281293
Set type: genes read from a pathway figure of a published paper
Resource: https://pfocr.wikipathways.org/

Genes (12):
- CBFB (core-binding factor subunit beta)
- CBR3 (carbonyl reductase 3)
- HEBP1 (heme binding protein 1)
- MDH2 (malate dehydrogenase 2)
- MFAP4 (microfibril associated protein 4)
- PCBP1 (poly(rC) binding protein 1)
- PPP2CA (protein phosphatase 2 catalytic subunit alpha)
- S100A6 (S100 calcium binding protein A6)
- SET (SET nuclear proto-oncogene)
- SLC25A5 (solute carrier family 25 member 5)
- SOD3 (superoxide dismutase 3)
- VEGFA (vascular endothelial growth factor A)
